Organism: Homo sapiens
Source: miEAA, GO Annotations indirect mature

microRNAs (71):
hsa-miR-6808-5p hsa-miR-6785-5p hsa-miR-6780a-5p hsa-miR-3185 hsa-miR-6758-3p hsa-miR-4735-3p hsa-miR-149-3p hsa-miR-490-3p hsa-miR-214-5p hsa-miR-361-5p hsa-miR-6799-5p hsa-miR-7977 hsa-miR-132-3p hsa-miR-5690 hsa-miR-219b-3p hsa-miR-4772-5p hsa-miR-222-3p hsa-miR-7106-5p hsa-miR-3192-5p hsa-miR-4722-5p hsa-miR-18b-5p hsa-miR-1250-3p hsa-miR-383-5p hsa-miR-627-3p hsa-miR-3689b-3p
hsa-miR-1285-5p hsa-miR-335-3p hsa-miR-296-3p hsa-miR-3929 hsa-miR-514b-5p hsa-miR-18a-5p hsa-miR-940 hsa-miR-485-5p hsa-miR-935 hsa-miR-6883-5p hsa-miR-3125 hsa-miR-361-3p hsa-miR-6771-5p hsa-miR-6811-3p hsa-miR-100-5p hsa-miR-7160-5p hsa-miR-6514-3p hsa-miR-5687 hsa-miR-32-3p hsa-miR-1827 hsa-miR-1296-5p hsa-miR-3689c hsa-miR-3916 hsa-miR-4433a-3p hsa-miR-5011-5p
hsa-miR-7851-3p hsa-miR-4649-3p hsa-miR-190a-3p hsa-miR-153-5p hsa-miR-3689a-3p hsa-miR-6746-5p hsa-miR-4728-5p hsa-miR-1301-3p hsa-miR-665 hsa-miR-4768-3p hsa-miR-6859-5p hsa-miR-196a-5p hsa-miR-1273h-5p hsa-miR-30b-3p hsa-miR-6779-5p hsa-miR-6884-5p hsa-miR-26b-5p hsa-miR-302f hsa-miR-513c-5p hsa-miR-4478 hsa-miR-6893-5p

microRNA set: mitotic spindle disassembly (GO:0051228)
